# PMC6989995 SF1

Organism: Homo sapiens
Source: Enrichr library PFOCR Pathways 2023
Set type: genes read from a pathway figure of a published paper
Resource: https://pfocr.wikipathways.org/

Genes (9):
- TNF (tumor necrosis factor)
- TRO (trophinin)
- CA14 (carbonic anhydrase 14)
- CDK2 (cyclin dependent kinase 2)
- ORC3 (origin recognition complex subunit 3)
- PCNA (proliferating cell nuclear antigen)
- EDA (ectodysplasin A)
- SKP2 (S-phase kinase associated protein 2)
- CAR14

Study: PMC6989995
